Organism: Rattus norvegicus
Source: Rat Genome Database disease ontology annotations
Evidence codes: ISO sequence orthology

Genes annotated directly (4):
- Lamp2 (lysosome associated membrane protein 2): ISO from ClinVar PMID:10972294
- Ldb3 (LIM domain binding 3): ISO from ClinVar PMID:25741868
- Mybpc3 (myosin binding protein C3): ISO from ClinVar PMID:25741868
- Nr2c2 (nuclear receptor subfamily 2, group C, member 2): ISO PMID:21221781

Further genes annotated to more specific terms (44):
- Actn2 (actinin alpha 2)
- Afg2a (AAA ATPase AFG2A)
- Alpk3 (alpha-kinase 3)
- Ankrd1 (ankyrin repeat domain 1)
- Cbl (Cbl proto-oncogene)
- Chd4 (chromodomain helicase DNA binding protein 4)
- Ctnna3 (catenin alpha 3)
- Des (desmin)
- Dmd (dystrophin)
- Dsc2 (desmocollin 2)
- Dsg2 (desmoglein 2)
- Dsp (desmoplakin)
- Eya4 (EYA transcriptional coactivator and phosphatase 4)
- Hcn4 (hyperpolarization activated cyclic nucleotide-gated potassium channel 4)
- Jph2 (junctophilin 2)
- Jup (junction plakoglobin)
- Lama4 (laminin subunit alpha 4)
- Lmna (lamin A/C)
- Mib1 (MIB E3 ubiquitin protein ligase 1)
- Mipep (mitochondrial intermediate peptidase)
- Myh6 (myosin heavy chain 6)
- Myh7 (myosin heavy chain 7)
- Myh7b (myosin heavy chain 7B)
- Mylk2 (myosin light chain kinase 2)
- Nexn (nexilin (F actin binding protein))
- Pdgfrb (platelet derived growth factor receptor beta)
- Pkp2 (plakophilin 2)
- Prdm16 (PR/SET domain 16)
- Raf1 (Raf-1 proto-oncogene, serine/threonine kinase)
- Rbm20 (RNA binding motif protein 20)
- Ryr2 (ryanodine receptor 2)
- Scn5a (sodium voltage-gated channel alpha subunit 5)
- Slc39a8 (solute carrier family 39 member 8)
- Tab2 (TGF-beta activated kinase 1/MAP3K7 binding protein 2)
- Tafazzin (tafazzin, phospholipid-lysophospholipid transacylase)
- Tbx19 (T-box transcription factor 19)
- Tbx20 (T-box transcription factor 20)
- Tmem43 (transmembrane protein 43)
- Tnnc1 (troponin C1, slow skeletal and cardiac type)
- Tnnt2 (troponin T2, cardiac type)
- Tpm1 (tropomyosin 1)
- Ttn (titin)
- Vcl (vinculin)
- Ywhae (tyrosine 3-monooxygenase/tryptophan 5-monooxygenase activation protein, epsilon)

Disease: Isolated Noncompaction of the Ventricular Myocardium
Rare congenital cardiomyopathies characterized by the lack of left ventricular myocardium compaction. The noncompaction results in numerous prominent trabeculations and a loose myocardial meshwork (spongy myocardium) in the LEFT VENTRICLE. Heterogeneous clinical features include diminished systolic function sometimes associated with left ventricular dilation, that presents either neonatally or progressively. Often, the RIGHT VENTRICLE is also affected. CONGESTIVE HEART FAILURE; PULMONARY EMBOLISM; and ventricular ARRHYTHMIA are commonly seen.
Identifier: DOID:9000596
Synonyms: Isolated Noncompaction of the Left Ventricular Myocardium, X-Linked; Isolated Non-compaction of the Ventricular Myocardium; Noncompaction of the Left Ventricular Myocardium, Autosomal Dominant
Parent terms: is a X-linked monogenic disease; is a endocardial fibroelastosis; is a congenital heart disease; is a Multiple Abnormalities
Child terms with annotated genes: left ventricular noncompaction (46)
